# Troponin T

Organism: Homo sapiens
Source: Enrichr library PhenGenI Association 2021
Set type: genes mapped to variants associated with a trait
Resource: https://www.ncbi.nlm.nih.gov/gap/phegeni

Genes (27):
ATP6V1C2 BCL2 CASR CDH7 DLGAP1 DUSP2 FBLIM1 GPR26 HNRNPA1P23 KRT8P21 LINC00305 LOC100507053 LOC101926892 LRRIQ3 MIR4431 NRG1 NTM NUGGC OR2B7P OR2B8 RPS26P39 RPSAP42 STARD7 TMEM82 TNFAIP3
TNNT2 ZNF863P
